PMC9523108-Table_6.xlsx-combine-network-EPAS1_EPAS1
Homo sapiens, Harmonizome dataset Rummagene Transcription Factor Associations 2026

Study: PMC9523108
Set type: transcription factor
Association: gene-transcription factor associations from automated text-mining of biomedical literature
Measurement: association by text-mining

Genes (17):
NFIC, ETS1, NFKB1, NFIL3, TRERF1, YY1, TRAT1, CD3D, POU2F1, ERG, GATA6, KLF2, HIF1A, ICAM2, ETS2, RELA, VWF
